Organism: Homo sapiens
Source: Orphanet rare diseases and associated genes

Associated genes (1):
- EFTUD2 (elongation factor Tu GTP binding domain containing 2): disease-causing germline mutation(s), PMID:22305528 PMID:24999515

Disease: Mandibulofacial dysostosis-microcephaly syndrome
A rare genetic, multiple congenital malformation syndrome characterized by malar and mandibular hypoplasia, microcephaly, ear malformations with associated conductive hearing loss, distinctive facial dysmorphism (with significantly overlap to Treacher Collins syndrome), developmental delay, and intellectual disability.
Identifier: ORPHA:79113
Parent terms: is a Acrofacial dysostosis; is a Branchial arch or oral-acral syndrome; is a Orofacial clefting syndrome; is a Multiple congenital anomalies/dysmorphic syndrome-intellectual disability; is a Genetic multiple congenital anomalies/dysmorphic syndrome-intellectual disability; is a Genetic branchial arch or oral-acral syndrome
